# transcription factor complex

Organism: Mus musculus
Source: miEAA, miRPathDB GO Cellular component mature

microRNAs (2):
- mmu-miR-5104
- mmu-miR-3078-5p
